Phenotype: chemical compound accumulation: decreased (FMN)
Species: Saccharomyces cerevisiae S288C
Database: Saccharomyces Genome Database phenotype annotations
Parent terms: is a chemical compound accumulation: decreased

Genes whose perturbation gives this phenotype (1):
- FLX1 (flavin adenine dinucleotide transporter FLX1): null, classical genetics, nonfermentable carbon source | stationary phase PMID:29902190
